Phenotype: proximal convoluted tubule
Species: Danio rerio
Database: ZFIN single-gene phenotypes, by affected structure or process
Description: Renal tubule that connects to the renal corpuscle.
Identifier: ZFA:0005290
Parent terms: is a renal duct; part of renal tubule
Aspect: zebrafish anatomy

Genes whose perturbation gives this phenotype (8):
- bbs4 (Bardet-Biedl syndrome 4): (morphology) AB/EKW + MO4-bbs4 ZDB-PUB-191115-2; (morphology) AB/EKW + CRISPR2-bbs4 ZDB-PUB-191115-2; (atrophied) AB/EKW + CRISPR2-bbs4 ZDB-PUB-191115-2; 1 more
- cep55l (centrosomal protein 55 like): (decreased area) zf195Tg + MO3-cep55l ZDB-PUB-170308-10
- ctns (cystinosin, lysosomal cystine transporter): (increased distribution) ctns<sa14661/sa14661> (AB) ZDB-PUB-210911-11; (vacuole increased amount) ctns<sa14661/sa14661> (AB) ZDB-PUB-210911-11; (brush border partially broken) ctns<sa14661/sa14661> (AB) ZDB-PUB-210911-11; 3 more
- fn1a (fibronectin 1a): (decreased amount) fn1a<tl43c/+> ZDB-PUB-240907-9; (nucleus amount) fn1a<tl43c/+> ZDB-PUB-240907-9
- gla (galactosidase, alpha): (mitochondrial crista decreased area) gla<huh1/huh1> (AB/TU) ZDB-PUB-230906-74; (mitochondrion decreased circumference) gla<huh1/huh1> (AB/TU) ZDB-PUB-230906-74; (mitochondrion increased area) gla<huh1/huh1> (AB/TU) ZDB-PUB-230906-74; 3 more
- ncapg2 (non-SMC condensin II complex, subunit G2): (increased size) WT + CRISPR1-ncapg2 ZDB-PUB-190105-10; (increased size) WT + MO1-ncapg2 ZDB-PUB-190105-10
- tmem260 (transmembrane protein 260): (morphology) WT + MO1-tmem260 ZDB-PUB-170321-3
- usp38 (ubiquitin specific peptidase 38): (morphology) AB/EKW + CRISPR2-usp38 ZDB-PUB-191115-2; (atrophied) AB/EKW + CRISPR2-usp38 ZDB-PUB-191115-2
